Category: Metabolism: mitochondria: gene expression
Species: Caenorhabditis elegans
Database: WormCat

Genes (15):
- F58G1.8 (Elongation Factor G domain-containing protein)
- taco-1 (Transcriptional regulatory protein)
- tsfm-1 (Elongation factor Ts, mitochondrial)
- pdcd-2 (MYND-type domain-containing protein)
- tufm-2 (protein-synthesizing GTPase)
- polg-1 (DNA-directed DNA polymerase)
- gfm-1 (Elongation factor G, mitochondrial)
- tufm-1 (Elongation factor Tu, mitochondrial)
- rpom-1 (DNA-directed RNA polymerase)
- twnk-1 (SF4 helicase domain-containing protein)
- usip-1 (U6 snRNA-specific terminal uridylyltransferase)
- Y119D3B.14 (Tr-type G domain-containing protein)
- mter-4 (Mitochondrial transcription termination factor family protein)
- F46B6.6 (Tr-type G domain-containing protein)
- C50F4.12 (Transcription termination factor 3, mitochondrial)
